Relations of Homo sapiens PKD1L3 in curated interaction databases, through Pathway Commons

PKD1L3 interacts with AP2M1 (IntAct/BioGRID) [PMID 30021884]; PKD2L1 (IntAct) [PMID 18535624]; VHL (IntAct/BioGRID) [PMID 17353931].